mmu-miR-873a-5p
Mus musculus, Enrichr library miRTarBase 2017

Set type: experimentally supported targets of a microRNA
Resource: http://mirtarbase.mbc.nctu.edu.tw/

Genes (17):
- Wdr26 (WD repeat domain 26)
- Mrpl45 (mitochondrial ribosomal protein L45)
- Dnajc18 (DnaJ heat shock protein family (Hsp40) member C18)
- Tnfaip3 (tumor necrosis factor, alpha-induced protein 3)
- Pik3r1 (phosphoinositide-3-kinase regulatory subunit 1)
- Thnsl1 (threonine synthase-like 1 (bacterial))
- Mob3c (MOB kinase activator 3C)
- N4bp2l2 (NEDD4 binding protein 2-like 2)
- Tmx4 (thioredoxin-related transmembrane protein 4)
- Kcnj11 (potassium inwardly rectifying channel, subfamily J, member 11)
- Ifit1bl2 (interferon induced protein with tetratricopeptide repeats 1B like 2)
- Rgs17 (regulator of G-protein signaling 17)
- Dcbld2 (discoidin, CUB and LCCL domain containing 2)
- Trmt61a (tRNA methyltransferase 61A)
- Ndufaf4 (NADH:ubiquinone oxidoreductase complex assembly factor 4)
- Stx16 (syntaxin 16)
- Mrpl41 (mitochondrial ribosomal protein L41)
